Organism: Xenopus laevis
Source: Alliance of Genome Resources disease annotations
Evidence codes: IEA electronic annotation

Associated genes (1):
- card14.L (caspase recruitment domain family member 14 L homeolog): implicated via orthology, IEA based on CARD14 (Hsa)

Disease: pityriasis rubra pilaris
A skin disease that is characterized by hyperkeratotic follicular papules coalescing into orange-red scaly plaques, islands of sparing, and palmoplantar keratoderma.
Identifier: DOID:9212
Synonyms: Devergie's disease; PRP
Parent terms: is a Pityriasis
